# Membrane attack complex component/perforin (MACPF) domain

Organism: Homo sapiens
Source: Harmonizome dataset InterPro Predicted Protein Domain Annotations
Set type: protein domain
Association: protein-protein domain associations by sequence similarity to domain signatures
Measurement: association by computational motif search

Genes (12):
C6, C8B, BRINP2, C7, C8A, MPEG1, C9, BRINP3, BRINP1, ASTN2, ASTN1, PRF1

Link: https://www.ebi.ac.uk/interpro/entry/IPR020864
